Organism: Homo sapiens
Source: Harmonizome dataset GO Biological Process Annotations 2025
Set type: biological process
Association: gene-biological process associations from curated gene annotations
Measurement: association by literature curation

Genes (12):
- SLC11A2 (solute carrier family 11 member 2)
- SLC39A14 (solute carrier family 39 member 14)
- SLC40A1 (solute carrier family 40 member 1)
- SLC11A1 (solute carrier family 11 member 1)
- ABCB7 (ATP binding cassette subfamily B member 7)
- MCOLN1 (mucolipin TRP cation channel 1)
- SCARA5 (scavenger receptor class A member 5)
- ABCC5 (ATP binding cassette subfamily C member 5)
- SLC25A28 (solute carrier family 25 member 28)
- SLC39A8 (solute carrier family 39 member 8)
- SLC25A37 (solute carrier family 25 member 37)
- ABCB6 (ATP binding cassette subfamily B member 6 (LAN blood group))

Gene list: iron ion transmembrane transport
A process in which an iron ion is transported from one side of a membrane to the other by means of some agent such as a transporter or pore. (Gene Ontology, GO_0034755)
Link: http://amigo.geneontology.org/amigo/term/GO:0034755
